# copper ion transmembrane transporter activity

Organism: Candidozyma auris
Source: Gene Ontology annotations
Aspect: molecular function
Evidence codes: IEA electronic annotation

Enables the transfer of copper (Cu) ions from one side of a membrane to the other.

Genes annotated directly (2):
- CJI97_000259: enables, IEA
- CJI97_002517: enables, IEA

Identifier: GO:0005375
Parent terms: is a transition metal ion transmembrane transporter activity
